3-methylglutaconic aciduria type 9
Homo sapiens, GenCC gene-disease validity submissions

Identifier: MONDO:0044724

Genes (1):
- TIMM50 (translocase of inner mitochondrial membrane 50): moderate (autosomal recessive, Ambry Genetics); definitive (autosomal recessive, ClinGen) PMID:12437925 PMID:16763150; strong (autosomal recessive, Labcorp Genetics (formerly Invitae)) PMID:26795593 PMID:27573165; supportive (autosomal recessive, Orphanet) PMID:27573165; 1 more
